MP_ABNORMAL_VESTIBULAR_LABYRINTH_MORPHOLOGY
Mus musculus, MSigDB 2026.2.Mm, Mammalian Phenotype Ontology

any structural anomaly in the portion of the membranous labyrinth concerned with the sense of equilibration (vs. the cochlear labyrinth, which is concerned with the sense of hearing) and innervated by the vestibular nerve; it is located within the semicircular canals and vestibule of the bony labyrinth, and consists of the utricle, saccule, and the semicircular, utriculosaccular, and endolymphatic ducts

Exact source: MP:0004427

Members (78):
Ap3d1, Atf2, Atg4b, Atg5, Atp2b2, Atp6v0a4, Atp6v1b1, Bloc1s5, Bloc1s6, Cachd1, Cdh23, Cyba, Dlx5, Efnb2, Espn, Eya1, Fgf10, Fgf3, Fgfr2, Foxi1, Gata3, Gbx2, Grxcr1, Hes1, Hes5,
Hmx3, Hoxa1, Kcne1, Kcnj10, Kcnq1, Kit, Lmo4, Lmx1a, Mafb, Marveld2, Mctp1, Mitf, Myo15a, Myo6, Myo7a, Nox3, Noxo1, Nr4a3, Ntrk2, Oc90, Otog, Otop1, Otx1, Pax2, Pax3,
Pcdh15, Phex, Pou3f4, Pou4f3, Rest, S1pr2, Scarb2, Shh, Six1, Slc12a2, Slc25a13, Slc26a4, Slc30a4, Slc4a11, Smg9, Sox2, Sox9, Srrm4, Tbx1, Tbx10, Tecta, Tmc1, Tmie, Tmprss3, Traf6,
Ush1g, Vangl2, Zeb1
